# ZNF726 (zinc finger protein 726)

Organism: Homo sapiens
Source: ChEA3 tissue library, circulatory
Content: genes co-expressed with the factor in samples of this tissue

Co-expressed genes (300):
FADS6, BDH1, GYG2P1, RP5-1000K24.2, PCBD2, PROM2, SYCP3, SACK1F, UBE2Q2P2, SYT5, CATSPERG, MOB3B, DCDC1, C2orf81, CHRNA7, SLC14A2, XKR5, FUT2, RP11-124D2.7, CHRM5, CCDC7, FAAP24, ZC3H12B, ZNF519, UGT1A1,
LCN15, RP11-454F8.2, CCDC198, FAM221A, EFCAB3, ZNF556, GRAMD4P3, C8orf44, SLFN12L, IPO5P1, TCF23, RNF125, CHRNB4, ZNF850, CFAP92, ZNF674, CDC42SE2, HYKK, DNAJB7, ANKRD18A, SAG, KIR3DX1, ZNF321P, YAF2, SPRYD4,
SPN, MGAT4C, CTC-281F24.3, SIGLEC15, MAPT, UNC13C, YWHAQP5, AKR7L, PCDHA10, ACBD7, ZNF736, PRKN, HCAR1, HINFP, RP1-76C18.1, ZNF383, ZNF793, PIGH, CCL22, FAM106A, ZNF527, ETF1P2, CTB-134H23.3, MMS22L, CXCR2,
SEC14L5, ARHGAP15, LILRA6, IL40, C3orf62, PCDHB11, FAM133B, PCDH11X, RP11-229P13.2, AC009060.1, DENND1B, ZNF714, HERC2P8, GOLGA6L9, WBP2NL, RSBN1L, CATSPER2, ZNF273, RIMS2, C6orf163, HERC2P5, RP11-15J10.8, DISP2, HAP1, FFAR4,
TPTE2P2, ZNF483, MORN3, LRRC34, TMEM236, ZNF43, SCN3B, ZNF701, TPRXL, ANKAR, ZNF680, G6PC1, TRIM52, SFXN2, CAPS, ZNF585A, PRR27, PARD6G, ZNF382, CYP8B1, CYRIB, ACSM2B, EPC1, HCN1, GREB1,
ANKUB1, FBXO48, ZNF681, MAP3K13, STRBP, FANCL, RP11-624J6.2, FRRS1L, QRSL1P3, C1orf210, AKAP5, UBE2Q2P1, LRRD1, PRDM7, SH2D3A, MCOLN2, RP11-1348G14.1, RP11-848P1.9, ERBB3, FAM153B, CFAP221, NOTO, SPINK9, MCF2L2, XRCC2,
RP11-2I17.1, ZNF490, RP11-526D8.11, LILRA2, TRMT10B, GPR82, SUGT1P3, ZNF665, MATK, MAP1LC3C, ZC3H12D, ZNHIT3, CPEB3, CASP8, GP2, RP11-583F2.1, SPP2, TSPAN19, FSD2, TMEM213, WDR93, BCO2, C8orf34, NPFFR1, ATG10,
PPP2R2B, FAM217B, RNASEH2B, LCOR, AC094019.4, MSL2, PDE6A, MSANTD1, ZNF675, ZNF891, SKINT1L, C21orf91, TRIM73, TSC22D2, PLEKHA5, SEMA4D, AMD1P4, PLBD1, CRIPTO, RERG, INO80D, CALHM1, FCAR, ZCCHC8, SRSF12,
FMO3, RP11-730A19.5, RPS6P20, SLC15A2, AC008914.1, ZNF320, HTN1, ZNF100, TYW5, PRIMA1, RP11-402K9.1, CATSPERB, HLA-DQA1, RP11-44D5.1, GTF2IP7, ABHD13, DRC8, MYCBPAP, ENPP6, PTBP2, MYO1G, ARMC8, PIAS2, LRRC36, PAPOLG,
TFAP4, AMD1, AC016712.1, KIF6, EEF1AKMT2, NIBAN3, REL, ZNF713, ERO1B, CDC20B, CTC-539A10.7, RP11-347C12.1, NSUN3, GNG4, ZNF37BP, ANKRD44, PTH2R, PTGES3L, TMEM212, SCIMP, CORO2A, SPIB, PAG1, REEP1, ITGAL,
RP11-950K24.2, PGGT1B, CSPP1, RP11-111M22.2, PIWIL2, STAG3L2, DPY19L1P1, OR7D2, WHAMMP3, RASEF, MAB21L3, LAIR1, SLF1, NUGGC, SGK3, RSBN1, RP11-47I22.4, AC004813.1, GABPB2, POU5F2, L2HGDH, ZBTB20, LRRC10, NIFKP4, NLRP12,
RP11-33B1.1, ZNF738, ACADSB, LAX1, ZNF554, RAB3IP, TUBGCP4, TRMT9B, CD69, RP11-1016B18.1, LGSN, NDUFA5, IL18, C2orf92, CCNT2, RP11-74M13.4, SPIRE2, AC107081.1, CYP4F11, ZNF431, H2AZ2, JAKMIP2, RYKP1, LRRC74BNL, AC073657.1
